Organism: Mus musculus
Source: Alliance of Genome Resources disease annotations
Evidence codes: IEA electronic annotation

Associated genes (1):
- Smarce1 (SWI/SNF related BAF chromatin remodeling complex subunit E1): implicated via orthology, IEA based on SMARCE1 (Hsa)

Disease: Coffin-Siris syndrome 5
A Coffin-Siris syndrome characterized by delayed psychomotor development, intellectual disability, coarse facial features, and hypoplasia of the distal phalanges, particularly the fifth digit that has material basis in heterozygous mutation in the SMARCE1 gene on chromosome 17q21.2.
Identifier: DOID:0112368
Synonyms: CSS5
Parent terms: is a Coffin-Siris syndrome
